Organism: Homo sapiens
Source: DGIdb

Targets (4):
- HTR1A (5-hydroxytryptamine receptor 1A): TTD
- HTR1D (5-hydroxytryptamine receptor 1D): TTD
- MTNR1B (melatonin receptor 1B): agonist; ChEMBL
- MTNR1A (melatonin receptor 1A): agonist; ChEMBL, TTD

Compound: PIROMELATINE
